microRNA set: MZB1
Species: Homo sapiens
Database: miEAA, miRTarBase mature

microRNAs (1):
- hsa-miR-185-5p
